# NME2 (NME/NM23 nucleoside diphosphate kinase 2)

Organism: Homo sapiens
Source: ChEA3 tissue library, breast
Content: genes co-expressed with the factor in samples of this tissue

Co-expressed genes (300):
NME1, NHP2, MRPS34, RPS17, DCTPP1, RPS21, TACO1, UTP18, NDUFB10, PSMC5, PSMB5, RPL35, AP1S1, NDUFAB1, PSMD4, COX6A1, SPR, SNRPD2, SMARCD2, MRPL9, SDHAF1, ECHS1, POP7, COA4, EEF1B2,
RPS10, FTSJ3, COX5A, PSMB4, LSM14B, EIPR1, THOC7, FIS1, NDUFB11, RPS15A, MRPL28, PRELID1, HSD17B10, ATP5MC1, PSMA7, MAIP1, ARPC1A, RPL12, MRPS2, RPS7, SLX9, MRPL10, PPP1CA, SLC35B1, MRPS7,
RPS29, BOD1, COX7C, ZNF511, COX4I1, PSMA4, RNF181, ADRM1, AAMP, FLYWCH2, MPG, COX8A, SNRPA1, HNRNPAB, ALYREF, NOB1, EDF1, DPP3, ATP5ME, STRA13, UFSP1, NUDT16L1, UQCC4, BOLA2B, RPL18,
BTF3, PSMC3, NT5C, RPL10A, NDUFA13, ZDHHC12, COIL, BOLA1, NELFCD, CCT7, SURF2, IMP4, MRPL43, PRMT6, RPS2, UNG, NDUFB7, RPL32, PPP1R7, THOC3, MZT2B, MCRS1, TRAP1, LYSET, CYC1,
SEC61B, RPL7A, NEDD8, RP11-423H2.1, TMEM205, EEF1A2, KARS1, ADISSP, HMGN1, ATP5MC2, ISOC2, HAUS4, SUMO3, RPS25, SKIC8, ENOPH1, PSMB1, WDR5, TMEM147, RPL26L1, RPL30, DNPH1, PDCD2, RPL15, SNRPE,
GTF3A, PSMD12, LAGE3, IL17D, POLR2I, KIF22, PDAP1, S100A13, BUD31, ZNF593, MRPL58, HIGD2A, SUPT4H1, CDK4, ATIC, SRSF9, BNIP1, APRT, PSMD6, RPL24, RAN, TSFM, CCT4, IPO4, RPL13A,
ARPC3, POLR2J, GALK1, NOL11, DNPEP, MRPL12, YDJC, PHB1, DCLRE1B, HEATR6, HDHD5, KRT18, PSMB6, RPL18A, TMEM52, PTRH2, MRPL53, PSMD7, CH507-9B2.3, USP32, ERH, NAA10, SAE1, MTLN, VPS25,
OVCA2, RCC1, RPS18, GLRX2, PDCL3, C11orf98, NPM3, RPL27, FIBP, RPL13, MIF, TUFM, BCAS2, PAM16, PGP, AMZ2, GRB2, RPS19, LRRC59, SKA2, U2AF2, E2F6, NTHL1, LIG1, G6PD,
BCL2L12, ATP5MF, PRMT5, COX7A2L, EEF2KMT, PPM1G, MRPS18A, JPT2, H2AX, SLC25A5, RPS23, EXOSC5, RUVBL2, EEF1D, SAP30BP, STUB1, APH1A, AHSA1, MCM7, H3-3B, FAU, PSMC2, C19orf73, TARBP2, TIMCC,
CSTF2, MTFP1, DYNLL2, SF3B6, JAGN1, SEC13, AAGAB, RPL29, MRPS23, ATP5F1C, SNRNP25, RITA1, POLE4, METTL1, TMEM177, PSMC4, COX5B, MKS1, SNRPC, DHX40, DDT, SIVA1, C1orf53, PRMT1, HDDC2,
MANEAL, GNB2, HMBS, SRSF1, H2AZ1, NR2C2AP, CHCHD3, MRPS12, PFDN4, DTD1, RPS13, TIMM9, PAFAH1B3, SLC25A38, RPLP0, RPL11, RMI2, ZNF48, TMEM160, NDUFA1, NDUFAF8, MRPL51, ALKBH2, DPM1, MCTS1,
AKT1S1, CBX1, TAF11, AIP, TRIM37, SFXN1, CBX8, RTF2, RRP36, CNOT11, TCFL5, AKR7A2, RP11-73M18.2, HAX1, PSMA6, ARL6IP4, PIERCE1, SMG8, PSMB7, HSPE1, ATP5F1E, ATP5IF1, MRPL11, MRPL19, SLC25A39
